Organism: Homo sapiens
Source: Human Phenotype Ontology gene annotations

Genes with this phenotype in their diseases (174):
- TERC: interstitial lung disease 2 (OMIM:178500)
- DST: lethal congenital contracture syndrome 12 (OMIM:621511, 1/1)
- GDF2: Hereditary hemorrhagic telangiectasia (ORPHA:774, occasional)
- SLC37A4 (solute carrier family 37 member 4): glycogen storage disease Ib (OMIM:232240)
- FRYL: Pan-Chung-Bellen syndrome (OMIM:621049, 1/1)
- BMPR2 (bone morphogenetic protein receptor type 2): pulmonary hypertension, primary, 1 (OMIM:178600, 14/14); pulmonary venoocclusive disease 1 (OMIM:265450)
- CITED2: Atrial septal defect, sinus venosus type (ORPHA:99105, occasional); Atrial septal defect, ostium secundum type (ORPHA:99103, occasional)
- CCN2: Limited cutaneous systemic sclerosis (ORPHA:220402, occasional); Diffuse cutaneous systemic sclerosis (ORPHA:220393, occasional)
- SFTPC: interstitial lung disease 2 (OMIM:178500); surfactant metabolism dysfunction, pulmonary, 2 (OMIM:610913, 2/17)
- SMAD9: pulmonary hypertension, primary, 2 (OMIM:615342, 1/2)
- MGP: Keutel syndrome (ORPHA:85202, frequent)
- COX5A: mitochondrial complex IV deficiency, nuclear type 20 (OMIM:619064, 2/2)
- SEL1L: neurodevelopmental disorder with hypotonia, poor growth, dysmorphic facies, and agammaglobulinemia (OMIM:621068, 1/4)
- NFIX: 19p13.3 microduplication syndrome (ORPHA:447980, occasional); Marshall-Smith syndrome (OMIM:602535, 1/17)
- OSTM1: Autosomal recessive malignant osteopetrosis (ORPHA:667, occasional)
- LIFR: Stüve-Wiedemann syndrome 1 (OMIM:601559)
- IL12B: Takayasu arteritis (ORPHA:3287, frequent)
- AFF4: Cognitive impairment-coarse facies-heart defects-obesity-pulmonary involvement-short stature-skeletal dysplasia syndrome (ORPHA:444077, occasional)
- NF1: 17q11 microdeletion syndrome (ORPHA:97685, occasional)
- GATA4 (GATA binding protein 4): Atrial septal defect, ostium secundum type (ORPHA:99103, occasional)
- MT-TW: MELAS (ORPHA:550, occasional)
- TNFSF11: Autosomal recessive malignant osteopetrosis (ORPHA:667, occasional)
- MYMK: Carey-Fineman-Ziter syndrome 1 (OMIM:254940, 2/8)
- SCARB2: Gaucher disease type 1 (ORPHA:77259, occasional)
- FGFR3: severe achondroplasia-developmental delay-acanthosis nigricans syndrome (OMIM:616482, 1/3)
- AGR2: respiratory infections, recurrent, and failure to thrive with or without diarrhea (OMIM:620233, 1/13)
- ALMS1: Alström syndrome (ORPHA:64, occasional)
- NAA10: Ogden syndrome (OMIM:300855, 1/8)
- TBX4: 17q23.1q23.2 microdeletion syndrome (ORPHA:261279, frequent)
- ZNF699: DEGCAGS syndrome (OMIM:619488, 1/13)
- MYH6: Atrial septal defect, ostium secundum type (ORPHA:99103, occasional)
- GATA6: Atrial septal defect, ostium secundum type (ORPHA:99103, occasional); atrial septal defect 9 (OMIM:614475, 1/4)
- MUC5B: interstitial lung disease 2 (OMIM:178500)
- DAND5: visceral heterotaxy 13 (OMIM:621079, 1/1)
- SMARCAL1: Schimke immuno-osseous dysplasia (ORPHA:1830, occasional); Schimke immuno-osseous dysplasia (OMIM:242900, 2/2)
- ARSB (arylsulfatase B): mucopolysaccharidosis type 6 (OMIM:253200, 4/28)
- ADAMTSL2: geleophysic dysplasia 1 (OMIM:231050, 4/11)
- TLL1: Atrial septal defect, ostium primum type (ORPHA:99106, occasional); Atrial septal defect, ostium secundum type (ORPHA:99103, occasional)
- FIG4: Yunis-Varon syndrome (ORPHA:3472, frequent); Yunis-Varon syndrome (OMIM:216340)
- HLA-B: Takayasu arteritis (ORPHA:3287, frequent)
- BANF1: Nestor-Guillermo progeria syndrome (OMIM:614008, 1/2)
- ARHGAP31: Adams-Oliver syndrome 1 (OMIM:100300); Adams-Oliver syndrome (ORPHA:974, occasional)
- SOX17: primary pulmonary hypertension 7 (OMIM:621248, 22/22)
- ABCD4: methylmalonic acidemia with homocystinuria, type cblJ (OMIM:614857, 1/2)
- EOGT (EGF domain specific O-linked N-acetylglucosamine transferase): Adams-Oliver syndrome (ORPHA:974, occasional)
- FGFR1: Encephalocraniocutaneous lipomatosis (ORPHA:2396, frequent)
- LAMA2: Laminin subunit alpha 2-related congenital muscular dystrophy (ORPHA:258, very rare)
- DEF6: immunodeficiency 87 and autoimmunity (OMIM:619573, 1/3)
- KRT18: cirrhosis, familial (OMIM:215600)
- MMACHC: Methylmalonic acidemia with homocystinuria, type cblC (ORPHA:79282, occasional); methylmalonic aciduria and homocystinuria type cblC (OMIM:277400, 1/3)
- EIF2AK4: pulmonary venoocclusive disease 2 (OMIM:234810)
- PRDX1: methylmalonic aciduria and homocystinuria type cblC (OMIM:277400, 1/3)
- CLXN: ciliary dyskinesia, primary, 53 (OMIM:620642, 2/3)
- MED25: congenital cataract-microcephaly-nevus flammeus simplex-severe intellectual disability syndrome (OMIM:616449, 1/6); Basel-Vanagaite-Smirin-Yosef syndrome (ORPHA:464738, occasional)
- COL1A2: osteogenesis imperfecta type 3 (OMIM:259420)
- THSD1: lymphatic malformation 13 (OMIM:620244, 1/1)
- ATP5F1A: combined oxidative phosphorylation deficiency 22 (OMIM:616045, 1/2)
- NOTCH1: Adams-Oliver syndrome 5 (OMIM:616028, 1/6); Adams-Oliver syndrome (ORPHA:974, occasional)
- PGM1: PGM1-congenital disorder of glycosylation (OMIM:614921, 2/11)
- IDUA: Hurler-Scheie syndrome (OMIM:607015)
- AMOTL1: craniofaciocardiohepatic syndrome (OMIM:621192, 1/1)
- RBPJ: Adams-Oliver syndrome (ORPHA:974, occasional)
- HSPG2: Schwartz-Jampel syndrome (ORPHA:800, occasional)
- HYAL2: Muggenthaler-Chowdhury-Chioza syndrome (OMIM:621063, 1/6)
- MLX: Takayasu arteritis (ORPHA:3287, frequent)
- DLL4: Adams-Oliver syndrome (ORPHA:974, occasional)
- IFT56: biliary, renal, neurologic, and skeletal syndrome (OMIM:619534, 1/6)
- LAMB2 (laminin subunit beta 2): Synaptic congenital myasthenic syndrome (ORPHA:98915, very rare)
- COL13A1: Synaptic congenital myasthenic syndrome (ORPHA:98915, very rare)
- CHST3: spondyloepiphyseal dysplasia with congenital joint dislocations (OMIM:143095)
- VAC14: Yunis-Varon syndrome (ORPHA:3472, frequent)
- CACNA1C: neurodevelopmental disorder with hypotonia, language delay, and skeletal defects with or without seizures (OMIM:620029, 1/1); Timothy syndrome (OMIM:601005, 3/17)
- COG1: COG1-CDG (ORPHA:263508, frequent)
- EFEMP2: cutis laxa, autosomal recessive, type 1B (OMIM:614437, 1/1)
- MT-TQ: MELAS (ORPHA:550, occasional)
- THPO: Familial thrombocytosis (ORPHA:71493, occasional)
- MEG3: Kagami-Ogata syndrome due to paternal uniparental disomy of chromosome 14 (ORPHA:96334, occasional)
- LARS2 (leucyl-tRNA synthetase 2, mitochondrial): hydrops-lactic acidosis-sideroblastic anemia-multisystemic failure syndrome (OMIM:617021, 1/1)
- ODAD1: primary ciliary dyskinesia 20 (OMIM:615067, 1/16)
- MT-CO2: MELAS (ORPHA:550, occasional)
- TRRAP (transformation/transcription domain associated protein): developmental delay with or without dysmorphic facies and autism (OMIM:618454, 2/24)
- ZMPSTE24: Hutchinson-Gilford progeria syndrome (ORPHA:740, very rare)
- ZFPM2: diaphragmatic hernia 3 (OMIM:610187, 2/2)
- COX8A: mitochondrial complex IV deficiency, nuclear type 15 (OMIM:619059, 1/1)
- TBX20: Atrial septal defect, ostium secundum type (ORPHA:99103, occasional)
- GBA1: Gaucher disease type 3 (ORPHA:77261, occasional); Gaucher disease type 1 (ORPHA:77259, occasional); Gaucher disease type I (OMIM:230800, 9/69); 1 more
- CAV1: partial lipodystrophy, congenital cataracts, and neurodegeneration syndrome (OMIM:606721, 1/2); Limited cutaneous systemic sclerosis (ORPHA:220402, occasional); pulmonary hypertension, primary, 3 (OMIM:615343); 1 more
- IRF5: Limited cutaneous systemic sclerosis (ORPHA:220402, occasional); Diffuse cutaneous systemic sclerosis (ORPHA:220393, occasional)
- NKX2-1: Brain-lung-thyroid syndrome (ORPHA:209905, occasional)
- TBX5: Holt-Oram syndrome (OMIM:142900, 8/16)
- FBN1: geleophysic dysplasia 2 (OMIM:614185, 1/19)
- KMT2D: choanal atresia-athelia-hypothyroidism-delayed puberty-short stature syndrome (OMIM:620186, 1/9); Kabuki syndrome 1 (OMIM:147920, 3/10)
- STAT1: STAT1-related autoimmune enteropathy and endocrinopathy-susceptibility to chronic infections syndrome (ORPHA:391487, occasional)
- MT-TL1: MELAS (ORPHA:550, occasional)
- ACTA2: multisystemic smooth muscle dysfunction syndrome (OMIM:613834)
- ERI1 (exoribonuclease 1): spondyloepimetaphyseal dysplasia, Guo-Campeau type (OMIM:620663, 1/1)
- MYBPC3 (myosin binding protein C3): left ventricular noncompaction 10 (OMIM:615396, 1/6)
- PIGN: Multiple congenital anomalies-hypotonia-seizures syndrome (ORPHA:280633, occasional)
- NDUFA8: mitochondrial complex I deficiency, nuclear type 37 (OMIM:619272, 2/2)
- FLNA: Melnick-Needles syndrome (OMIM:309350, 1/1)
- PPCS: cardiomyopathy, dilated, 2c (OMIM:618189, 1/5)
- PSMB9: proteasome-associated autoinflammatory syndrome 6 (OMIM:620796, 3/3)
- LIPT1: lipoyl transferase 1 deficiency (OMIM:616299)
- FOXF1: alveolar capillary dysplasia with misalignment of pulmonary veins (OMIM:265380, 1/14); Congenital alveolar capillary dysplasia (ORPHA:210122, very frequent)
- MT-CO3: MELAS (ORPHA:550, occasional)
- KCNK3 (potassium two pore domain channel subfamily K member 3): pulmonary hypertension, primary, 4 (OMIM:615344, 7/9)
- MPL (MPL proto-oncogene, thrombopoietin receptor): Familial thrombocytosis (ORPHA:71493, occasional)
- FBXL4: mitochondrial DNA depletion syndrome 13 (OMIM:615471, 5/63)
- RTL1: Kagami-Ogata syndrome due to paternal uniparental disomy of chromosome 14 (ORPHA:96334, occasional)
- MT-TH: MELAS (ORPHA:550, occasional)
- AGK: Sengers syndrome (OMIM:212350, 1/2)
- COX7B (cytochrome c oxidase subunit 7B): linear skin defects with multiple congenital anomalies 2 (OMIM:300887, occasional)
- KDM6A (lysine demethylase 6A): Kabuki syndrome 1 (OMIM:147920, 3/10)
- MT-TS2: MELAS (ORPHA:550, occasional)
- MT-CO1: MELAS (ORPHA:550, occasional)
- COLQ: Synaptic congenital myasthenic syndrome (ORPHA:98915, very rare)
- SFTPB: surfactant metabolism dysfunction, pulmonary, 1 (OMIM:265120); Neonatal acute respiratory distress syndrome due to SP-B deficiency (ORPHA:217563, frequent)
- PEX1: peroxisome biogenesis disorder 1A (Zellweger) (OMIM:214100, 1/1)
- SLC29A3 (solute carrier family 29 member 3): H syndrome (OMIM:602782, 2/18)
- BTNL2: sarcoidosis, susceptibility to, 2 (OMIM:612387)
- KRAS: Encephalocraniocutaneous lipomatosis (ORPHA:2396, frequent)
- ABCC6: Generalized arterial calcification of infancy (ORPHA:51608, very rare)
- VCL: hypertrophic cardiomyopathy 15 (OMIM:613255, 1/1)
- CLCN7: Autosomal recessive malignant osteopetrosis (ORPHA:667, occasional)
- PAM16: autosomal recessive spondylometaphyseal dysplasia, Megarbane type (OMIM:613320)
- MT-ND4: MELAS (ORPHA:550, occasional)
- HLA-DRB1: Limited cutaneous systemic sclerosis (ORPHA:220402, occasional); sarcoidosis (OMIM:181000); Diffuse cutaneous systemic sclerosis (ORPHA:220393, occasional)
- MED12: FG syndrome type 1 (ORPHA:93932, occasional)
- FBXO22: Tayoun-Maawali syndrome (OMIM:621184, 1/15)
- SMAD4: Hereditary hemorrhagic telangiectasia (ORPHA:774, occasional)
- RPL3L (ribosomal protein L3 like): cardiomyopathy, dilated, 2D (OMIM:619371, 3/5)
- KIAA0319L (KIAA0319 like): Limited cutaneous systemic sclerosis (ORPHA:220402, occasional)
- MT-TF: MELAS (ORPHA:550, occasional)
- VHL: Chuvash polycythemia (OMIM:263400, 1/1)
- ACVRL1 (activin A receptor like type 1): telangiectasia, hereditary hemorrhagic, type 2 (OMIM:600376); Hereditary hemorrhagic telangiectasia (ORPHA:774, occasional)
- MT-ND6: MELAS (ORPHA:550, occasional)
- G6PC3: autosomal recessive severe congenital neutropenia due to G6PC3 deficiency (OMIM:612541)
- IPO8: VISS syndrome (OMIM:619472, 2/9)
- CTCF: CTCF-related neurodevelopmental disorder (ORPHA:363611, occasional)
- SNX10: Autosomal recessive malignant osteopetrosis (ORPHA:667, occasional)
- SFTPA2: interstitial lung disease 2 (OMIM:178500)
- MT-TS1: MELAS (ORPHA:550, occasional)
- COX6B1: mitochondrial complex IV deficiency, nuclear type 7 (OMIM:619051, 1/1)
- PRIM1: primordial dwarfism-immunodeficiency-lipodystrophy syndrome (OMIM:620005, 1/5)
- HBB: Sickle cell anemia (ORPHA:232, occasional); Beta-thalassemia intermedia (ORPHA:231222, occasional)
- SARS2: hyperuricemia-pulmonary hypertension-renal failure-alkalosis syndrome (OMIM:613845, 3/3)
- ALDH1A2: diaphragmatic hernia 4, with cardiovascular defects (OMIM:620025, 1/3)
- ENG: telangiectasia, hereditary hemorrhagic, type 1 (OMIM:187300); Hereditary hemorrhagic telangiectasia (ORPHA:774, occasional)
- JAK2: Familial thrombocytosis (ORPHA:71493, occasional)
- UBE2A: X-linked intellectual disability, Nascimento type (ORPHA:163956, occasional)
- NOD2 (nucleotide binding oligomerization domain containing 2): Blau syndrome (ORPHA:90340, occasional)
- PDSS1: deafness-encephaloneuropathy-obesity-valvulopathy syndrome (OMIM:614651, 1/2)
- MT-ND1: MELAS (ORPHA:550, occasional)
- ENPP1: Generalized arterial calcification of infancy (ORPHA:51608, very rare)
- LMNA: Hutchinson-Gilford progeria syndrome (ORPHA:740, very rare)
- CA2: Osteopetrosis with renal tubular acidosis (ORPHA:2785, very rare)
- DLK1: Kagami-Ogata syndrome due to paternal uniparental disomy of chromosome 14 (ORPHA:96334, occasional)
- TERT: interstitial lung disease 2 (OMIM:178500)
- DOCK6: Adams-Oliver syndrome (ORPHA:974, occasional)
- ACTC1: Atrial septal defect, ostium secundum type (ORPHA:99103, occasional)
- IL6ST: Stuve-Wiedemann syndrome 2 (OMIM:619751, 1/3)
- CACNA1D: aldosterone-producing adenoma with seizures and neurological abnormalities (OMIM:615474, 1/2); Primary hyperaldosteronism-seizures-neurological abnormalities syndrome (ORPHA:369929, frequent)
- NKX2-5: Atrial septal defect, ostium secundum type (ORPHA:99103, occasional)
- VPS33A: Mucopolysaccharidosis-like syndrome with congenital heart defects and hematopoietic disorders (ORPHA:505248, frequent)
- SLC25A24: Fontaine progeroid syndrome (OMIM:612289, 1/4)
- CCR6: Limited cutaneous systemic sclerosis (ORPHA:220402, occasional); Diffuse cutaneous systemic sclerosis (ORPHA:220393, occasional)
- NFU1: Multiple mitochondrial dysfunctions syndrome type 1 (ORPHA:401869, frequent); multiple mitochondrial dysfunctions syndrome 1 (OMIM:605711, 7/10)
- CAPNS1: primary pulmonary hypertension 6 (OMIM:620777, 3/3)
- NDUFB10: mitochondrial complex 1 deficiency, nuclear type 35 (OMIM:619003, 1/1)
- MT-ND5: MELAS (ORPHA:550, occasional)
- FOXP1: FOXP1 Syndrome (ORPHA:391372, occasional)
- TCIRG1: Autosomal recessive malignant osteopetrosis (ORPHA:667, occasional)
- MYH7: dilated cardiomyopathy 1S (OMIM:613426, 1/19)
- COL1A1: osteogenesis imperfecta type 3 (OMIM:259420)

Genes in whose patients this phenotype was looked for and not seen (1):
- EMILIN1 (elastin microfibril interfacer 1): arterial tortuosity-bone fragility syndrome (OMIM:620908, 0/6)

Phenotype: Pulmonary arterial hypertension
Pulmonary hypertension is defined mean pulmonary artery pressure of 25mmHg or more and pulmonary capillary wedge pressure of 15mmHg or less when measured by right heart catheterisation at rest and in a supine position.
Identifier: HP:0002092
Synonyms: Increased blood pressure in blood vessels of lungs; Pulmonary artery hypertension
Parent terms: is a Pre-capillary pulmonary hypertension
Child terms with annotated genes: Pulmonary arterial hypertension with positive acute response to NO challenge (1); Pulmonary arterial hypertension with lack of acute response to NO challenge (2)
